Odorrana livida: curated Gene Ontology annotations
Source: UniProt-GOA
Evidence codes: EXP inferred from experiment; IDA direct assay

extracellular region (cellular component, GO:0005576)
- Q2UXR2 (Lividin-3): located in, IDA PMID:16713657; located in, EXP PMID:16713657
- Q2UXR1 (Lividin-4): located in, EXP PMID:16713657; located in, IDA PMID:16713657
- Q2UXR4 (Lividin-1): located in, IDA PMID:16713657; located in, EXP PMID:16713657
- Q2UXR3 (Lividin-2): located in, EXP PMID:16713657; located in, IDA PMID:16713657
